Gene list: NFATC2
Species: Homo sapiens
Database: Harmonizome dataset Pathway Commons Protein-Protein Interactions
Description: nuclear factor of activated T-cells, cytoplasmic, calcineurin-dependent 2. This gene is a member of the nuclear factor of activated T cells (NFAT) family. The product of this gene is a DNA-binding protein with a REL-homology region (RHR) and an NFAT-homology region (NHR). This protein is present in the cytosol and only translocates to the nucleus upon T cell receptor (TCR) stimulation, where it becomes a member of the nuclear factors of activated T cells transcription complex. This complex plays a central role in inducing gene transcription during the immune response. Alternate transcriptional splice variants encoding different isoforms have been characterized. [provided by RefSeq, Apr 2012] (NCBI Entrez Gene Database, 4773)
Link: http://www.ncbi.nlm.nih.gov/gene/4773
Set type: interacting protein
Association: protein-protein associations from low-throughput or high-throughput protein-protein interaction data
Measurement: association by data aggregation

Genes (259):
APEX1, ARID1A, ARID2, ATP2B1, ATP2B2, ATP2B3, ATP2B4, BRCA1, BRD7, BTAF1, CABIN1, CACNA1A, CACNA1B, CACNA1C, CACNA1D, CACNA1E, CACNA2D2, CACNA2D3, CACNB1, CACNB2, CACNB3, CACNB4, CACNG2, CACNG4, CALM1,
CAMK2A, CAMK2D, CASK, CASP3, CATSPER1, CATSPER2, CATSPER3, CATSPER4, CATSPERB, CATSPERD, CATSPERG, CCL11, CD247, CD3D, CD3E, CD3G, CD4, CDC42, CHRAC1, CKAP5, CLIC2, CLOCK, CNGA1, CNGA3, CNGB1,
CNGB3, CREBBP, CSE1L, CSNK1A1, CSNK1D, CSNK1E, CSNK1G1, CSNK1G2, CSNK1G3, CTBP1, CTCF, CXCL10, CXCL11, CXCL13, CXCL9, CXCR3, DCC, DDX39B, DNTTIP1, EGR1, EGR4, EHMT1, EHMT2, EP300, ERBB2,
ERBB3, ESRRA, FCER1A, FCER1G, FKBP1A, FKBP1B, FLNA, FOS, FOXP1, FOXP2, FOXP3, FZD2, GNAI1, GNAI2, GNAI3, GNAO1, GNAZ, GNB2, GSK3A, GSK3B, GTF2I, HDAC1, HDAC2, HLA-DRA, HLA-DRB1,
HMGB1, HMGB2, HMGB3, HNF4A, HNRNPA1, HPF1, HTR3A, HTR3B, HTR3C, HTR3D, IFNG, IFNGR1, IGHE, INO80E, IQGAP1, IRF2BP2, IRF4, ITPR1, ITPR2, ITPR3, JAK1, JAK2, JUN, KPNB1, LCK,
LRRK2, MAP3K8, MAPK14, MAPK8, MAPK9, MBD2, MCOLN1, MCOLN2, MCOLN3, MDC1, MDM2, MED31, MEF2D, MIDEAS, MMP16, MS4A2, MTA3, MTCL3, NAV3, NFATC2IP, NFIA, NFIC, NGEF, NR2F1, NR2F2,
NR2F6, NRG1, NTN1, NTN3, NTN4, NTNG1, NTNG2, NUP214, ORAI1, P2RX1, PARP2, PCNA, PF4, PIN1, PKNOX1, POLE2, PPIA, PPP2R1A, PPP3CA, PPP3CB, PPP3CC, PPP3R1, PPP3R2, PPP6R3, PRDM16,
PRKACA, PRKCA, PRKCB, PRKCE, PRKCI, PRKCQ, PRKCZ, PSMD11, RAC1, RAD50, RAN, RIPK2, RYR1, RYR2, RYR3, S100A8, SAP130, SH3BP2, SIN3B, SLC24A1, SLC24A2, SMARCB1, SMARCC2, SMARCE1, SP1,
SP3, SRI, STIM1, SUV39H1, TAF9, TERF2, TERF2IP, TFAP4, TFCP2, TFCP2L1, THYN1, TNPO1, TOPBP1, TPCN1, TPCN2, TRDN, TRPA1, TRPC1, TRPC3, TRPC4, TRPC4AP, TRPC5, TRPC6, TRPC7, TRPM1,
TRPM2, TRPM3, TRPM6, TRPM7, TRPM8, TRPV1, TRPV2, TRPV3, TRPV4, TRPV5, TRPV6, TTF2, TUBA1A, UBC, UBP1, UHRF2, USF2, USP22, VIM, VRK1, VRK2, WIZ, WNT5A, XPO1, YEATS2,
YWHAQ, YWHAZ, ZAP70, ZBTB7A, ZBTB7B, ZHX3, ZNF335, ZNF462, ZZZ3
